Therapeutic Target Database, clinical trial target

Drugs by highest clinical status
Phase 1: LY-2584702 (modulator); LYS-6KAKT1 (modulator); LY2780301 (modulator); XL418 (modulator)
Patented: PMID27410995-Compound-Figure3k (activator)

Class: Kinase
Synonyms: Ribosomal s6 kinase
Target: Ribosomal protein S6 kinase (S6K)
